congenital muscular dystrophy
Homo sapiens, DISEASES (Jensen lab), knowledge channel; confidence from 1 to 5

A muscular dystrophy that is characterized by diminished muscle tone (hypotonia), progressive muscle weakness and degeneration (atrophy), abnormally fixed joints, spinal rigidity, and delays in reaching motor milestones such as sitting or standing unassisted.

Identifier: DOID:0050557
Synonyms: CMD
Parent terms: is a physical disorder; is a muscular dystrophy
Child terms with annotated genes: Walker-Warburg syndrome (13); congenital merosin-deficient muscular dystrophy 1A (1); congenital muscular dystrophy due to LMNA mutation (1); muscular dystrophy-dystroglycanopathy (1)

Genes annotated directly: confidence 4, UniProtKB-KW (16):
DPM2, GGPS1, GIPC1, COL6A1, COL6A2, INPP5K, COL12A1, GMPPB, CHKB, ITGA7, TRIP4, DPM1, BET1, COL6A3, DPM3, GOSR2

Genes annotated directly: confidence 5, MedlinePlus | confidence 4, UniProtKB-KW (15):
- LAMA2 (laminin subunit alpha 2)
- POMGNT2 (protein O-linked mannose N-acetylglucosaminyltransferase 2 (beta 1,4-))
- B3GALNT2 (beta-1,3-N-acetylgalactosaminyltransferase 2)
- LARGE1 (LARGE xylosyl- and glucuronyltransferase 1)
- POMT2 (protein O-mannosyltransferase 2)
- POMK (protein O-mannose kinase)
- POMT1 (protein O-mannosyltransferase 1)
- DAG1 (dystroglycan 1)
- FKRP (fukutin related protein)
- B4GAT1 (beta-1,4-glucuronyltransferase 1)
- LMNA (lamin A/C)
- CRPPA (CDP-L-ribitol pyrophosphorylase A)
- POMGNT1 (protein O-linked mannose N-acetylglucosaminyltransferase 1 (beta 1,2-))
- RXYLT1 (ribitol xylosyltransferase 1)
- FKTN (fukutin)
